Curated Gene Ontology annotations of one organism
Evidence codes: EXP inferred from experiment; IDA direct assay

entry into diapause (biological process, GO:0055115)
- SETD4 (SET domain-containing protein 4): involved in, IDA PMID:28031330

histone H3K79 trimethyltransferase activity (molecular function, GO:0140956)
- SETD4: enables, EXP PMID:28031330

histone H4K20 monomethyltransferase activity (molecular function, GO:0140944)
- SETD4: enables, EXP PMID:28031330

histone H4K20 trimethyltransferase activity (molecular function, GO:0140943)
- SETD4: enables, IDA PMID:28031330

histone H4K20me methyltransferase activity (molecular function, GO:0140941)
- SETD4: enables, EXP PMID:28031330

Organism: Artemia parthenogenetic lineage
